carbohydrate derivative binding
Danio rerio, Gene Ontology annotations

Binding to a carbohydrate derivative.

Identifier: GO:0097367
Parent terms: is a binding
Child terms with annotated genes: lipopolysaccharide binding (12); nucleoside binding (2); glycosaminoglycan binding (30); chitin binding (4); galactoside binding (2); ribonucleotide binding (1572); purine deoxyribonucleotide binding (1); sialic acid binding (4); proteoglycan binding (4); fructose-6-phosphate binding (1); lipoteichoic acid binding (3); ADP-D-ribose binding (1); poly-ADP-D-ribose binding (2)
Aspect: molecular function
Further genes annotated only to more specific terms: 1631
Evidence codes: IEA electronic annotation

Genes annotated directly: enables, IEA (4):
gfpt1 gpib gckr gpia
